phosphocholine phosphatase activity (GO:0052731)
Homo sapiens, miEAA, GO Annotations indirect mature

microRNAs (6):
hsa-miR-3190-3p, hsa-miR-3202, hsa-miR-4493, hsa-miR-4533, hsa-miR-6821-5p, hsa-miR-6853-5p
